# SUBJECTIVE RESPONSE TO LITHIUM TREATMENT

Organism: Homo sapiens
Source: Enrichr library GWAS Catalog 2025
Set type: genes mapped to variants associated with a trait
Resource: https://www.ebi.ac.uk/gwas

Genes (15):
- GOLGA4 (golgin A4)
- EGFR (epidermal growth factor receptor)
- FRG2C (FSHD region gene 2 family member C)
- OR4F16 (olfactory receptor family 4 subfamily F member 16)
- MCF2L2 (MCF.2 cell line derived transforming sequence-like 2)
- TRANK1 (tetratricopeptide repeat and ankyrin repeat containing 1)
- OR4F29 (olfactory receptor family 4 subfamily F member 29)
- LRRFIP2 (LRR binding FLII interacting protein 2)
- MCCC1 (methylcrotonyl-CoA carboxylase subunit 1)
- MLH1 (mutL homolog 1)
- EPM2AIP1 (EPM2A interacting protein 1)
- LAMP3 (lysosome associated membrane protein 3)
- ATP11B (ATPase phospholipid transporting 11B (putative))
- DCUN1D1 (defective in cullin neddylation 1 domain containing 1)
- FGGY (FGGY carbohydrate kinase domain containing)
